Organism: Danio rerio
Source: Gene Ontology annotations
Aspect: molecular function
Evidence codes: IBA biological aspect of ancestor; IEA electronic annotation

Genes annotated directly (3):
- ftcd (formimidoyltransferase cyclodeaminase): enables, IEA
- slc19a1 (solute carrier family 19 member 1): enables, IBA
- ftcdnl1 (formiminotransferase cyclodeaminase N-terminal like 1): enables, IEA

GO term: folic acid binding
Binding to folic acid, pteroylglutamic acid. Folic acid is widely distributed as a member of the vitamin B complex and is essential for the synthesis of purine and pyrimidines.
Identifier: GO:0005542
Synonyms: folate binding; vitamin B9 binding; vitamin M binding
Parent terms: is a vitamin binding; is a carboxylic acid binding; is a modified amino acid binding; is a heterocyclic compound binding
